# 3'-deoxyribose phosphate lyase activity

Organism: Schizosaccharomyces pombe
Source: Gene Ontology annotations
Aspect: molecular function
Evidence codes: IDA direct assay

Catalysis of the conversion of a 3'-deoxyribose phosphate in DNA to a 3'-phosphate.

Genes annotated directly (1):
- tdp1 (tyrosyl-DNA phosphodiesterase 1): enables, IDA PMID:22084197

Identifier: GO:0106334
Parent terms: is a lyase activity; is a catalytic activity, acting on DNA
